Organism: Homo sapiens
Source: Human Phenotype Ontology gene annotations

Genes with this phenotype in their diseases (1):
- ZAP70 (zeta chain of T cell receptor associated protein kinase 70): autoimmune disease, multisystem, infantile-onset, 2 (OMIM:617006, 1/1)

Phenotype: Linear IgG deposits along the epidermal basement membrane zone
Presence of IgG antibodies in the dermoepidermal junction that are distributed in a linear pattern. This feature can be appreciated by immunofluorescence microscopy.
Identifier: HP:0031540
Parent terms: is a Abnormal dermoepidermal junction morphology
